GO term: Cbp3p-Cbp6 complex
Species: Candida albicans SC5314
Database: Gene Ontology annotations
Description: A protein complex located at the mitochondrial ribosome tunnel exit that is involved in efficient translation and protein complex assembly.
Identifier: GO:0061671
Parent terms: is a mitochondrial protein-containing complex
Aspect: cellular component
Evidence codes: IBA biological aspect of ancestor

Genes annotated directly (1):
- CAALFM_C207800WA (uncharacterized protein): part of, IBA
